positive regulation of PERK-mediated unfolded protein response
Sus scrofa, Gene Ontology annotations

Any process that activates or increases the frequency, rate or extent of the PERK-mediated unfolded protein response.

Identifier: GO:1903899
Synonyms: positive regulation of endoplasmic reticulum unfolded protein response; PERK signaling; positive regulation of PERK branch of UPR; positive regulation of PKR-like ER kinase signal transduction; positive regulation of UPR signaling by PERK stress sensor; up regulation of endoplasmic reticulum unfolded protein response; PERK signaling; up regulation of PERK branch of UPR
Parent terms: is a positive regulation of endoplasmic reticulum unfolded protein response; is a regulation of PERK-mediated unfolded protein response
Regulates: positively regulates PERK-mediated unfolded protein response
Aspect: biological process
Evidence codes: IEA electronic annotation

Genes annotated directly (1):
- BOK (BCL2 family apoptosis regulator BOK): involved in, IEA
